Organism: Mus musculus
Source: Gene Ontology annotations
Aspect: biological process
Evidence codes: IDA direct assay; IMP mutant phenotype; ISS sequence or structural similarity

Genes annotated directly (4):
- Hmga2 (high mobility group AT-hook 2): involved in, ISS
- Ilrun (inflammation and lipid regulator with UBA-like and NBR1-like domains): involved in, ISS
- Smo (smoothened, frizzled class receptor): involved in, IMP PMID:16396903
- Zfp90 (zinc finger protein 90): involved in, IDA PMID:21284946

Further genes annotated to more specific terms (2):
- Id2 (inhibitor of DNA binding 2)
- Sox11 (SRY (sex determining region Y)-box 11)

GO term: negative regulation of DNA binding
Any process that stops or reduces the frequency, rate or extent of DNA binding. DNA binding is any process in which a gene product interacts selectively with DNA (deoxyribonucleic acid).
Identifier: GO:0043392
Synonyms: down regulation of DNA binding; down-regulation of DNA binding; downregulation of DNA binding
Parent terms: is a negative regulation of binding; is a regulation of DNA binding
Child terms with annotated genes: negative regulation of transcription regulatory region DNA binding (2)
